Set: response to nematicide (GO:0093002)
Species: Caenorhabditis elegans
Database: WormEnrichr library Coexpression Predicted GO Biological Process 2018
Set type: genes predicted for the term from their co-expression with genes already linked to it

Genes (168):
sma-9, asb-2, pept-1, pat-2, camt-1, soc-2, pgp-6, mgl-2, unc-68, cgt-1, F56F10.1, cpna-1, Y32F6A.4, dpyd-1, gas-1, mca-2, abt-4, itr-1, pmt-1, tat-2, lin-18, gon-2, fshr-1, gon-1, ZC434.9,
prdh-1, ets-4, haf-9, acl-7, hif-1, tpa-1, lfe-2, fozi-1, csq-1, snf-3, egl-8, pcp-1, hlh-11, smp-2, Y70G10A.3, pgp-3, saeg-1, mrp-1, pxl-1, F43B10.1, gcp-2.1, haf-7, vha-6, sma-10, cnnm-1,
dlk-1, act-5, daf-12, kin-36, ccch-1, R07E3.1, cca-1, unc-89, tmem-135, jph-1, fbl-1, kin-29, tni-4, AC3.5, unc-13, apy-1, unc-82, vhp-1, gba-1, him-4, ncr-1, nhx-4, nhr-3, vha-5, ZC190.4,
ctsa-3.1, alp-1, unc-64, rig-6, pgp-10, sma-5, hlh-30, mlc-1, bar-1, T16G12.1, catp-5, tax-6, C31H5.6, tom-1, unc-52, let-805, egl-10, dhcr-24, nep-2, pbo-4, trak-1, C14H10.3, unc-36, C04E12.4, gob-1,
unc-22, vha-16, sdha-1, Y16B4A.2, T19D12.4, eps-8, tdo-2, inx-16, vha-20, nhl-1, klf-1, strt-10, nhx-2, eef-1A.2, hda-4, unc-83, ceh-18, kin-2, got-1.2, gtl-1, mans-2, mab-31, unc-43, catp-7, fut-8,
pat-12, plc-1, kcc-2, dhs-28, pcp-3, cpz-2, F54D1.6, deb-1, svh-2, B0303.11, myo-1, gcy-28, rpl-11.2, catp-1, egl-44, ace-2, let-23, dig-1, sma-6, haf-4, mlk-1, egl-15, twk-34, acy-3, mlt-7,
adt-2, Y47G6A.5, sesn-1, twk-8, zipt-2.1, mrp-2, Y32F6B.1, ctsa-2, nkb-3, bcat-1, slc-36.2, egl-19, pcp-2, ptr-23, kgb-1, pde-6, C18B2.5, C38H2.2
